GO term: allene-oxide cyclase activity
Species: Arabidopsis thaliana
Database: Gene Ontology annotations
Description: Catalysis of the reaction: (9Z,13S,15Z)-12,13-epoxyoctadeca-9,11,15-trienoate = (15Z)-12-oxophyto-10,15-dienoate.
Identifier: GO:0046423
Parent terms: is a cyclase activity; is a intramolecular oxidoreductase activity
Aspect: molecular function
Evidence codes: IBA biological aspect of ancestor; IDA direct assay; IEA electronic annotation; ISS sequence or structural similarity

Genes annotated directly (4):
- AOC4 (allene oxide cyclase 4): enables, IEA; IBA; ISS PMID:11891244
- AOC3 (allene oxide cyclase 3): enables, IEA; IBA; ISS PMID:11891244
- AOC1 (allene oxide cyclase 1): enables, IEA; IBA; ISS PMID:11891244
- AOC2 (allene oxide cyclase 2): enables, IDA PMID:17085685; IEA; IBA; ISS PMID:11891244
